Organism: Homo sapiens
Source: miEAA, miRTarBase mature

microRNAs (116):
hsa-miR-122-5p hsa-miR-1247-3p hsa-miR-1266-3p hsa-miR-1273h-5p hsa-miR-128-3p hsa-miR-1289 hsa-miR-129-5p hsa-miR-1304-5p hsa-miR-143-3p hsa-miR-143-5p hsa-miR-145-3p hsa-miR-150-5p hsa-miR-1827 hsa-miR-186-3p hsa-miR-1910-3p hsa-miR-193b-5p hsa-miR-1976 hsa-miR-216a-3p hsa-miR-219b-3p hsa-miR-224-5p hsa-miR-2467-3p hsa-miR-26a-1-3p hsa-miR-26a-2-3p hsa-miR-26b-5p hsa-miR-302f
hsa-miR-30b-3p hsa-miR-3135b hsa-miR-3187-3p hsa-miR-3192-5p hsa-miR-3194-3p hsa-miR-3198 hsa-miR-3199 hsa-miR-32-3p hsa-miR-325 hsa-miR-3612 hsa-miR-3622b-5p hsa-miR-3652 hsa-miR-365a-5p hsa-miR-365b-5p hsa-miR-3663-5p hsa-miR-3672 hsa-miR-3681-3p hsa-miR-3689a-3p hsa-miR-3689b-3p hsa-miR-3689c hsa-miR-377-5p hsa-miR-378a-5p hsa-miR-4257 hsa-miR-4258 hsa-miR-4279
hsa-miR-4294 hsa-miR-4309 hsa-miR-431-5p hsa-miR-4430 hsa-miR-4435 hsa-miR-4534 hsa-miR-455-3p hsa-miR-4649-3p hsa-miR-4663 hsa-miR-4708-5p hsa-miR-4716-5p hsa-miR-4722-3p hsa-miR-4755-3p hsa-miR-4770 hsa-miR-4775 hsa-miR-4781-3p hsa-miR-4786-5p hsa-miR-495-3p hsa-miR-5001-3p hsa-miR-5008-5p hsa-miR-504-3p hsa-miR-509-3p hsa-miR-5186 hsa-miR-545-5p hsa-miR-548av-3p
hsa-miR-548s hsa-miR-5688 hsa-miR-5692a hsa-miR-5693 hsa-miR-5698 hsa-miR-5702 hsa-miR-588 hsa-miR-6086 hsa-miR-6088 hsa-miR-6089 hsa-miR-6131 hsa-miR-6499-3p hsa-miR-650 hsa-miR-6511a-5p hsa-miR-6512-5p hsa-miR-6514-5p hsa-miR-6516-5p hsa-miR-6727-3p hsa-miR-6747-3p hsa-miR-676-5p hsa-miR-6765-5p hsa-miR-6778-3p hsa-miR-6779-5p hsa-miR-6780a-5p hsa-miR-6791-3p
hsa-miR-6829-3p hsa-miR-6836-3p hsa-miR-6864-3p hsa-miR-7108-3p hsa-miR-7152-5p hsa-miR-7160-5p hsa-miR-769-5p hsa-miR-8052 hsa-miR-8055 hsa-miR-8063 hsa-miR-8077 hsa-miR-8082 hsa-miR-924 hsa-miR-93-3p hsa-miR-937-5p hsa-miR-98-5p

microRNA set: ZNF573
